Organism: Homo sapiens
Source: miEAA, GO Annotations indirect mature

microRNAs (6):
- hsa-miR-205-5p
- hsa-miR-335-5p
- hsa-miR-1-3p
- hsa-miR-338-5p
- hsa-miR-9-5p
- hsa-miR-545-3p

microRNA set: apolipoprotein receptor activity (GO:0030226)
